# Cerebral dysfunction

Organism: Homo sapiens
Source: Enrichr library DisGeNET
Set type: genes associated with a disease
Resource: https://www.disgenet.org

Genes (12):
APP, DISC1, ELOVL4, FMR1, FMR1-IT1, GLUL, OTC, S100A1, S100B, SST, TOR1A, UCP2
